# positive regulation of developmental process (GO:0051094)

Organism: Caenorhabditis elegans
Source: WormEnrichr library GO Biological Process AutoRIF Predicted zscore
Set type: genes predicted for the term from their co-expression with genes already linked to it

Genes (200):
abi-1, acs-13, aka-1, ani-1, apr-1, apx-1, arid-1, athp-1, B0511.12, brf-1, C01F1.6, C02F12.8, C06A1.4, C06A5.3, C27D9.1, C32D5.10, C49F5.6, C50B6.3, C50E3.5, C50F2.2, cash-1, cbd-1, ccr-4, cdc-48.1, ced-3,
cey-2, cgh-1, chin-1, chs-1, clk-2, cpg-1, cpg-2, csk-1, cye-1, cyk-4, D1044.6, deps-1, dog-1, efa-6, egg-1, egg-2, egg-3, egg-6, egl-27, ent-5, era-1, F12A10.8, F12F6.1, F13B12.6, F19B10.5,
F23D12.2, F26G1.1, F31F6.1, F31F6.2, F31F6.3, F41H10.3, F55A12.5, F56C9.10, fcho-1, fsn-1, gex-3, gfat-2, gla-3, gld-1, gld-3, gld-4, gln-5, glp-1, gls-1, gon-14, gon-4, gsox-1, gyg-2, hat-1, hcp-1,
him-1, hmp-1, hmp-2, hrde-1, hxk-1, icp-1, ima-1, ima-2, ing-3, inpp-4B, isw-1, jmjd-2, K09E3.7, K10C3.4, kin-4, lat-1, let-526, let-711, lin-36, lin-54, M01B12.4, M106.2, maco-1, marc-3, mask-1,
mbk-2, mcm-2, meg-1, meg-2, mel-11, memi-1, memi-2, memi-3, mes-1, mes-4, mex-1, mex-5, mex-6, mig-5, mip-2, mrp-4, mtm-3, nefr-1, nemp-1, noca-1, nos-1, npp-14, npp-7, npp-9, num-1,
oma-2, oops-1, orc-1, par-3, pbrm-1, pgap-1, picc-1, pig-1, pis-1, plk-1, ppm-1.D, pqn-20, pqn-59, ptc-1, ptr-2, puf-10, puf-11, puf-6, pup-2, R04D3.3, R10E4.11, rbm-26, rcor-1, rict-1, rme-2,
rskn-1, sas-1, scc-1, scc-3, sel-5, set-14, sin-3, smc-4, spe-39, spn-4, sqv-5, srgp-1, sumv-1, sup-17, sur-2, swsn-7, T11G6.5, T19B4.5, T24D1.3, tag-266, tam-1, tbc-20, tdc-1, top-2, trcs-2,
tres-1, unc-40, unc-59, unc-71, usip-1, usp-48, vab-1, W04A8.6, W06B4.1, wago-1, wdr-20, wdr-5.3, wee-1.3, wnk-1, xpo-1, Y48G1C.8, Y50D7A.8, Y56A3A.16, zif-1, ZK688.5, ZK809.5, ztf-20, zwl-1, zyg-11, zyg-9
